Gene set: regulation of lamellipodium organization (GO:1902743)
Species: Danio rerio
Database: FishEnrichr library GO Biological Process 2018
Set type: genes annotated to a Gene Ontology biological process

Genes (9):
- ssh2b (slingshot protein phosphatase 2b)
- capzb (capping actin protein of muscle Z-line subunit beta)
- ssh2a (slingshot protein phosphatase 2a)
- twf2b (twinfilin actin-binding protein 2b)
- ssh1a (slingshot protein phosphatase 1a)
- twf1b (twinfilin actin-binding protein 1b)
- si:ch211-203d1
- twf2 (twinfilin actin binding protein 2)
- ssh1b (slingshot protein phosphatase 1b)
